# Small intestinal dysmotility

Organism: Homo sapiens
Source: Human Phenotype Ontology gene annotations

Abnormal small intestinal contractions, such as spasms and intestinal paralysis related to the loss of the ability of the gut to coordinate muscular activity because of endogenous or exogenous causes.

Genes with this phenotype in their diseases (6):
- CPOX (coproporphyrinogen oxidase): Hereditary coproporphyria (ORPHA:79273, occasional)
- LIG3 (DNA ligase 3): Mitochondrial neurogastrointestinal encephalomyopathy (ORPHA:298, very frequent)
- MYO1H (myosin IH): central hypoventilation syndrome, congenital, 2, and autonomic dysfunction (OMIM:619482, 3/3)
- POLG (DNA polymerase gamma, catalytic subunit): Mitochondrial neurogastrointestinal encephalomyopathy (ORPHA:298, very frequent)
- RRM2B (ribonucleotide reductase regulatory TP53 inducible subunit M2B): Mitochondrial neurogastrointestinal encephalomyopathy (ORPHA:298, very frequent)
- TYMP (thymidine phosphorylase): Mitochondrial neurogastrointestinal encephalomyopathy (ORPHA:298, very frequent)

Identifier: HP:0012850
Parent terms: is a Gastrointestinal dysmotility
